GO term: oxidoreductase activity, acting on the CH-CH group of donors, NAD or NADP as acceptor
Species: Macaca mulatta
Database: Gene Ontology annotations
Description: Catalysis of an oxidation-reduction (redox) reaction in which a CH-CH group acts as a hydrogen or electron donor and reduces NAD or NADP.
Identifier: GO:0016628
Parent terms: is a oxidoreductase activity, acting on the CH-CH group of donors
Child terms with annotated genes: Delta24(24-1) sterol reductase activity (1); biliverdin reductase [NAD(P)H] activity (2); 2,4-dienoyl-CoA reductase (NADPH) activity (2); enoyl-[acyl-carrier-protein] reductase [NAD(P)H] activity (2); dihydropyrimidine dehydrogenase (NADP+) activity (1); trans-2-enoyl-CoA reductase (NADPH) activity (1); 2-alkenal reductase [NAD(P)H] activity (2); enone reductase activity (6); 12-hydroxyheptadecatrienoic acid synthase activity (1); trans-1,2-dihydrobenzene-1,2-diol dehydrogenase activity (1); 15-oxoprostaglandin 13-reductase [NAD(P)+] activity (4); 7-dehydrocholesterol reductase activity (1); Delta14-sterol reductase activity (2); Delta24-sterol reductase activity (1); polyprenol reductase activity (1); very-long-chain enoyl-CoA reductase activity (2); RNA dihydrouridine synthase activity (5); polyprenal reductase activity (1)
Aspect: molecular function
Evidence codes: IEA electronic annotation

Genes annotated directly: enables, IEA (9):
- F7BC73
- DHCR24 (24-dehydrocholesterol reductase)
- DHCR7 (7-dehydrocholesterol reductase)
- TM7SF2 (transmembrane 7 superfamily member 2)
- BDH2 (3-hydroxybutyrate dehydrogenase 2)
- SRD5A3 (steroid 5 alpha-reductase 3)
- PTGR2 (prostaglandin reductase 2)
- LBR (lamin B receptor)
- LOC711690 (prostaglandin reductase 1)

Further genes annotated to more specific terms (23):
- AKR1C1 (aldo-keto reductase family 1, member C1 (dihydrodiol dehydrogenase 1; 20-alpha (3-alpha)-hydroxysteroid dehydrogenase))
- AKR1D1 (aldo-keto reductase family 1 member D1)
- BCAP29 (B cell receptor associated protein 29)
- BLVRA (biliverdin reductase A)
- BLVRB (biliverdin reductase B)
- DECR1 (2,4-dienoyl-CoA reductase 1)
- DECR2 (2,4-dienoyl-CoA reductase 2)
- DHDH (dihydrodiol dehydrogenase)
- DPYD (dihydropyrimidine dehydrogenase)
- DUS1L (dihydrouridine synthase 1 like)
- DUS2 (dihydrouridine synthase 2)
- DUS3L (dihydrouridine synthase 3 like)
- DUS4L (dihydrouridine synthase 4 like)
- FASN (fatty acid synthase)
- LOC711440 (aldo-keto reductase family 1 member C3)
- MECR (mitochondrial trans-2-enoyl-CoA reductase)
- PECR (peroxisomal trans-2-enoyl-CoA reductase)
- PTGES2 (prostaglandin E synthase 2)
- PTGR3 (prostaglandin reductase 3)
- SRD5A1 (steroid 5 alpha-reductase 1)
- SRD5A2 (steroid 5 alpha-reductase 2)
- TECR (trans-2,3-enoyl-CoA reductase)
- TECRL (trans-2,3-enoyl-CoA reductase like)
